# autosomal dominant nocturnal frontal lobe epilepsy 1

Organism: Homo sapiens
Source: GenCC gene-disease validity submissions

Genes (1):
- CHRNA4 (cholinergic receptor nicotinic alpha 4 subunit): strong (autosomal dominant, Labcorp Genetics (formerly Invitae)) PMID:10563623 PMID:10771020; definitive (autosomal dominant, G2P) PMID:7550350 PMID:7647781

Identifier: MONDO:0010899
